abnormal non-rapid eye movement sleep pattern
Rattus norvegicus, Rat Genome Database, Mammalian Phenotype annotations

any anomaly in the frequency or duration of the sleep stages characterized by distinct EEG patterns, decreased metabolic activity, slowed breathing and heart rate, and the absence of rapid eye movement and dreaming

Identifier: MP:0012289
Synonyms: abnormal NREM sleep pattern
Parent terms: is a abnormal sleep pattern

Genes whose perturbation gives this phenotype (2):
- Grin2b (glutamate ionotropic receptor NMDA type subunit 2B): PMID:40827489
- Nlgn3 (neuroligin 3): PMID:28958035
